Structure: hyp7
Species: Caenorhabditis elegans
Database: WormBase anatomy annotations
Description: Postembryonic large hypodermal syncytium, hermaphrodite
Identifier: WBbt:0004147
Parent terms: is a hyp7 precursor cell

Genes expressed here (27):
- sel-8 (Protein lag-3): uncertain, WBPaper00004207
- pry-1 (Axin-like protein pry-1): uncertain, WBPaper00005278
- alx-1 (Apoptosis-linked gene 2-interacting protein X 1): WBPaper00026869
- cdc-42 (Cell division control protein 42 homolog): WBPaper00053971
- eff-1 (Protein kinase domain-containing protein): WBPaper00005611
- eor-1 (C2H2-type domain-containing protein;Zinc finger protein): WBPaper00005344
- eor-2 (EOR-2): WBPaper00005344
- nhr-57 (Nuclear hormone receptor family member nhr-57): WBPaper00056812
- ect-2 (Protein ECT2): WBPaper00026774
- let-765 (Protein strawberry notch homolog): WBPaper00036029
- sur-2 (Mediator of RNA polymerase II transcription subunit 23): WBPaper00002286
- cki-2 (Cyclin-dependent kinase inhibitor domain-containing protein): WBPaper00034720
- vav-1 (Protein vav;Protein vav-1): WBPaper00026909
- eps-8 (SAM domain-containing protein;SH3 domain-containing protein): WBPaper00027626
- daf-12 (Nuclear hormone receptor HR3;Nuclear hormone receptor family member daf-12): WBPaper00004181
- smp-1 (Sema domain-containing protein;Semaphorin-1A): WBPaper00025240
- mab-5 (Homeobox protein mab-5): WBPaper00001798
- lin-12 (lin-12/Notch intracellular domain): WBPaper00002277
- chw-1 (CHp/Wrch Rho-like protein homolog): WBPaper00047137
- nlp-26 (Neuropeptide-Like Protein): WBPaper00059670
- plx-1 (Sema domain-containing protein): WBPaper00005257; WBPaper00025240
- dab-1 (PID domain-containing protein): uncertain, WBPaper00006219
- egl-18 (Putative transcription factor egl-18): WBPaper00005609; WBPaper00006429
- sel-2 (Putative neurobeachin homolog): WBPaper00028987 | uncertain, WBPaper00005281
- lin-36 (Protein lin-36): WBPaper00003632
- vang-1 (Vang-like protein): WBPaper00032129
- ddb-1 (DNA damage-binding protein 1): WBPaper00028868
